Heat shock chaperonin-binding
Homo sapiens, Harmonizome dataset InterPro Predicted Protein Domain Annotations

Link: https://www.ebi.ac.uk/interpro/entry/IPR006636
Set type: protein domain
Association: protein-protein domain associations by sequence similarity to domain signatures
Measurement: association by computational motif search

Genes (9):
UBQLN3, STIP1, UBQLN2, UBQLN1, UBQLN4, RAD23B, UBAC1, ST13, RAD23A
